# tetraketide alpha-pyrone synthase activity

Organism: Arabidopsis thaliana
Source: Gene Ontology annotations
Aspect: molecular function
Evidence codes: IDA direct assay

Catalyzes the reaction: 7-hydroxylauroyl-CoA + 3 malonyl-CoA + 2 H+ = 2-(8-hydroxy-2-oxotridecyl)-6-oxopyran-4-olate + 3 CO2 + 4 coenzyme A.

Genes annotated directly (2):
- LAP5 (Chalcone and stilbene synthase family protein): enables, IDA PMID:21193570
- LAP6 (Chalcone and stilbene synthase family protein): enables, IDA PMID:21193570

Identifier: GO:0090439
Parent terms: is a acyltransferase activity, transferring groups other than amino-acyl groups
